Organism: Homo sapiens
Source: Harmonizome dataset Allen Brain Atlas Adult Human Brain Tissue Gene Expression Profiles
Set type: tissue
Association: gene-tissue associations by differential expression of gene across tissues
Measurement: gene expression by microarray

High expression (1643):
PTPN12, RAB3GAP1, COL14A1, PDE11A, GSDME, PCSK2, GABBR1, KLHDC4, GPR149, TSPAN13, FAM204A, FAM241A, BCL2L11, LHX9, LOC100289350, VAV3, VAV2, USP6NL, TCERG1, SCUBE1, LRP8, DAAM1, SAMD9, MTUS2, CEP112,
HDGFL1, UBQLNL, KCNMA1, PLCG2, IL4R, AS3MT, C3orf70, GNG8, SMARCE1, ONECUT1, SETMAR, PRKG2, FZD1, ZXDA, ARMCX4, F13A1, DUT, NCAPG, PIAS1, KCTD8, DDX50, CDC14A, ZNF404, LTB4R, IRX6,
SGCZ, ZNF765, CHRNB3, PRDM11, C9orf153, TLK2, CACNB3, CYP1B1, VPS8, PSIP1, CCSER1, OLFM3, ZNF718, LRRC55, OSBPL3, CES5A, LINC01249, CABLES1, TCHH, FLJ30901, EGFL6, CELF4, ROBO3, LEF1-AS1, AP5S1,
NPR1, EGFR, TERF2IP, MEGF6, ARID3B, CYP3A7, PLEKHA6, GUCY1A1, CAPN8, THSD7A, SPC25, MAGI3, ZNF322P1, ZNF608, MCUB, TBC1D32, TAF9B, MARF1, CNNM2, PTPDC1, EFNB1, OPRM1, TRAM2, FAT3, LOC100128108,
TMSB15A, YTHDC2, THSD7B, FAM217A, ANKRD30B, USP33, ANKRD30BL, PCOLCE2, ASXL3, SYNRG, JAKMIP3, ZNF233, SOX4, VASH2, ZNF483, LOC150776, HECTD2, TOR4A, GVINP1, SEPHS1, COL11A1, BAZ1A, RGPD4, NXN, SYT9,
VEZT, ZNF610, MINAR1, PPM1N, UBN2, MATR3, TBC1D9, ABCG1, TANK, IL10RA, ZCCHC10, EFNA2, NOP58, ZMYM2, LINC01548, AHDC1, OSM, KLHL9, TTC14, SLC25A36, CHRNA3, LOC727799, TP53I11, ZNF654, PAM,
NWD2, PLA2G12A, LEF1, NRP2, DDX20, PIGU, PALS2, CRLF3, AMIGO2, AXIN2, PLEKHA5, ARHGAP28, USP9Y, ADAMTS5, CLGN, SH2B3, ZNF761, USP49, TNRC6A, ARID4A, CLVS1, PPIL4, CYP1B1-AS1, GIGYF2, FAM117B,
ATRX, MARCHF4, RNPC3, PUM1, CXCR3, ZNF711, CFDP1, ZNF618, PTGES, SYT15, CACNA2D2, TBC1D24, AQP5, TPT1-AS1, N4BP1, PDZRN4, WDR44, ARL6, LMNB2, GNLY, GZMH, CDH8, SRGAP1, IGSF3, UTP23,
ZMYM4, GRIP1, TBX21, PSMA3-AS1, FANCF, RBMS1, ZNF470, ADAM20, TMTC1, NDUFA5, CEP290, NPAT, PRR16, LOC100289026, ZNF2, NUP205, SRP72, ZNF254, TAF3, INSYN1, PRPF40A, KIAA0586, TTC39C, MAP3K2, CPNE9,
POLI, CEBPZ, CEACAM19, MEAF6, MNT, YPEL4, IRF5, MBL1P, NCOR2, HMGN1, MTREX, NSD3, ANKRD20A12P, CEP120, ZNF280B, TPM3P9, CCDC18, NPRL3, AKIP1, EIF2A, TBX1, CBX1, TAB2, DNAH14, WDR43,
PGAP1, LIG4, CMTR2, NHLH2, PUM3, C12orf60, GPRASP3, CYTIP, KDM5A, CYP2D6, RGMB, NIPBL, RBM12B, SMARCA4, N4BP2L2, TBCK, MAP4K1, TXLNG, SRP54, LUC7L, RASGEF1B, POU2F2, PBX4, GDPD5, POU4F1,
LINC00467, EPHA5-AS1, CDK14, SIRT6, PYROXD1, ANKMY2, MIR663AHG, WDR5B, C3orf38, SLC35E4, TMEM74B, ZSCAN12, CCDC171, NAALAD2, NIM1K, CDKL2, LRRC40, B3GALT1, PURA, CYP17A1, CCDC181, LILRB2, RGS17, TOR1AIP2, TCP10L,
GABPB1, ANKRD20A9P, GPR4, OVCH1, FPGT, SPESP1, PLXNC1, DZIP3, ZDHHC18, NAP1L6P, ZKSCAN8P1, THAP2, STK40, RBM8A, RFX7, USP17L8, CEP135, LOC646517, C8orf82, GBP6, CFTR, CDKN2AIP, ANKRD30BP2, HEATR5B, NOL4,
MTA3, FAM95B1, SAFB2, SPRR4, FBXO3, DSTYK, RGS1, XKR9, ACOT12, LRRC36, GGTLC1, ZNF804A, ELFN2, GSAP, HERC2P2, RIMBP3, CEP57, ZNF92, KANSL1-AS1, ABR, GCNA, FRMD6, QRFP, GSPT2, RASGRP1,
LINC02249, CD200R1, CHD2, RPL23AP53, PRPF40B, LOC100289361, KCNE3, RAN, HBG1, CAVIN4, NOM1, USP4, ZCWPW2, WTIP, PRSS12, CTTNBP2NL, CASS4, NUFIP2, ERCC6, FUBP1, NUCKS1, ANKRD7, SLC25A30, CREB3L2, FAM120A,
KIF26A, UBD, STGC3, MYO7A, ACSL5, MTIF3, CASP9, OSBPL5, DEF6, CYP2C8, HBG2, LRRC37A6P, CLEC18B, EOGT, NUP50, MMP21, CASP6, MAP3K8, DYRK1B, PWWP2B, COL28A1, CCNT1, TRIM33, TRIM38, LINC00029,
KLHL6, LOC729409, SOX11, GPR27, ERCC6L2, CBL, OVGP1, GTF2I, LOXL1, PCED1B, EIF4G3, TRPM3, RNF19B, EIF2AK2, ZNF37A, SOX5, KMT2E, ZNF334, PLD5, PIK3CD, FGD4, CD93, CD69, CCDC154, FREM2,
GABBR2, BHMT2, ATG16L2, SPC24, RECQL, NKAP, ZNF260, CCAR1, RAD21, ZNF14, TAS2R4, PNISR, ZNF594, AKAP13, SLC5A3, SHANK2, PHF2, PPP1R8, ADAMTS7, CHORDC1, OMD, ARHGEF35, ADNP, LOC100133315, WNT8A,
CCNT2, TRMT11, ZAP70, LILRB3, ST13P18, FLJ38379, HSF2, PPHLN1, KCNQ1, IRF2, NECAB2, LBH, GPR15, LARP7, CAAP1, ZNF443, NAA15, RAB40A, HDGFL3, TTC39B, DDAH1, TAS2R45, NONO, GALR1, UCA1,
C20orf173, GBP7, PRKD1, ASIC1, POU2AF1, SCFD1, CRIPTO, ZNF33B, RUNX1-IT1, ANKS3, ZNF37BP, TPR, DDX59, CCDC125, SYT6, RPRD1A, PCDHB16, MBD2, GCC2, FOXP4, ZKSCAN3, PDCL, CEP57L1, CACNA1E, SREK1,
EPHA6, ZNF257, BMS1P1, CRABP2, SPRYD4, PPP1R10, STRA13, CPO, PTBP3, RFX5, SRSF5, CARD10, ZNF813, TMEM150A, UAP1L1, ATF7, GSG1, RAB3GAP2, CHRNA6, DONSON, CCDC152, SRGN, UBR2, DGCR6L, BRINP3,
TAS2R43, H1-4, COL25A1, EID3, SAMD11, DSC2, LINC00632, GPRIN2, NUP88, ZNF840P, NHLRC2, ZNF197, PTK7, ITGA3, PRLHR, PLCE1, CD46, VEGFC, KIRREL1, GOLGA8O, DKC1, EPHA7, TMEM184A, PPP1R18, TAF1A,
GPR139, POLR3E, QSER1, ATG14, ALDH8A1, CYP4F35P, EBAG9, ATP6V0E2-AS1, DOP1A, LY6K, ZNF592, OTX1, S100A14, ARHGAP30, TXLNGY, AP4E1, CD58, HDAC1, CTAGE10P, EP400P1, ZNF285, RANBP17, DTWD2, MTERF3, CD8A,
ZNF75A, HELZ, CCDC122, SHROOM3, EBF4, KMT2A, NFKBIA, ZNF264, DR1, TMEM168, PARD6G, DYRK4, CD209, SCRN1, INTS9, CLOCK, ECD, ITGB3BP, CNTNAP2, CHD6, TCP10L3, FAM86C2P, CCER2, GOLGA8J, HDAC7,
ZBTB44, ENO3, NR4A2, SNX13, MS4A7, PEX13, IKBIP, HERC4, WNT3, C5AR1, OR1L4, ZNF674, FER1L4, IRAK4, PHKB, PMFBP1, FLJ21408, PSPC1, RUNX2, ZNF791, SH3BP2, ODR4, DCAF17, CLEC2B, BLOC1S5,
TMA7, SCYL2, IGFL4, TGFA, PHF21A, HDAC5, PLAA, FCRL5, PCNP, ANKRD19P, TMOD3, TMEM201, OGFOD1, KLHL14, CEBPD, JAK2, MSI2, ZBED10P, LOC728024, NPR3, RNF20, TTC8, LOC728613, SLFN5, MICAL1,
PRR5-ARHGAP8, SYMPK, LOC401131, ESF1, TASOR2, CCDC148, THY1, STEEP1, RHOQ, ZNF510, MANBA, RAB11FIP1, ZNF33A, PRDM1, NOTUM, KLF12, TAC3, GDF15, ZNF138, LCOR, AIG1, USP13, UBE4B, FAAH2, CCL5,
CXCR4, SSC5D, SCAF11, DCHS1, FNDC3A, ZFP82, SHLD1, CD72, ANKRD20A8P, BORA, WDR75, ZNF221, AKR1E2, PPFIA2, SPMIP8, LOC100147773, PAXIP1-AS2, HERC2P4, GPR85, NEK7, GRXCR2, RANBP2, DISC1, TOP1P1, POU6F2,
ARGLU1, PIKFYVE, NAA40, GPR179, APOLD1, IRX2, LOC646050, RABGAP1L, NALF2, RB1, PPP1R17, SLC6A20, SLC22A15, NUF2, GAS2L3, CMKLR1, PSTK, ELAVL1, BRAF, SMG6, RIIAD1, ZNF292, MIR4435-2HG, CASC3, ACSBG2,
CADM1, MCF2L-AS1, STAB1, TMPO, MST1, DNAJC25-GNG10, WDSUB1, TCF7, LOC100131471, CD163, ARB2A, MSANTD3, KIDINS220, PAPOLA, NR2C2, ZNF354A, CMAHP, MTMR14, CCL25, ARHGAP45, TPTE2P1, CIRSR, EFCAB7, ATP1B4, MED12L,
NR4A3, WFDC21P, BRD2, GMEB2, SNRPF, CFB, GAB3, PSMB10, IKZF4, ZNF81, DCAF5, ZNF766, TTC28, OR2G6, GOLGA6L5P, ZNF441, CDKL4, MSANTD4, HCFC2, CXorf38, SELE, PES1, HMGB3P30, IPMK, MACROD2,
TRIT1, TEX38, DDX5, MIF4GD, DYNC2H1, LOC729722, CHD9, ZNF462, ALOX12P2, USP24, A2ML1, IFT81, ALMS1P1, GZMA, ZNF174, KLC4, WASH3P, RPRM, SAXO6, SPIN4, KRT24, ARL4C, GGPS1, SUPT20H, SAMTOR,
LINC00470, BCL2, NSG2, L3MBTL4, DEFA3, MIPOL1, NTSR1, DENND2B, CD2, HSFY1, MCL1, KIAA0825, LOC729088, TIMP2, ADAR, CSF2RA, LOC100130938, FAM182B, MYL7, SPACA5, PCDHB1, SAMD3, C17orf67, ZNF710, PSMA3,
TLE3, ANO1, ZMYM5, AHI1, CSRNP2, TRIM66, MCOLN3, KLHDC1, PCDH18, ADGRF1, DENND1B, TNNI2, CEP152, TRMT10B, ALMS1, WDR91, COX17, GPATCH11, LBR, ANKRD13C, DDX55, TUBD1, NECAB3, CUL5, MARCHF6,
PBX1, HERPUD1, FAM238C, HEXIM1, ZNF616, CFAP97, CD302, PTPRB, LOC100132306, FANCL, OGA, LARS1, RBM6, HMGN5, DENND2C, CLCC1, RALBP1, MST1P2, FGD6, SP140L, IER3, MIER1, CETN3, F11R, LYVE1,
TCEANC, ANKRD36BP2, DUSP1, PLS1, SUMO4, CEP164, UBA5, UBA6, RAI1, THOC1, FAM78B, IGF1R, ATP10D, ARIH1, C2orf66, CNOT6L, RASAL3, FLI1, THUMPD1, RABGAP1, FGF10, MEX3A, TAFA4, ANGEL1, LOC642929,
MAFF, SORCS2, SGCD, PLXDC2, ADCYAP1, LOC645752, EHBP1, RPGRIP1, MOV10, IFT74, NPPB, SLC6A10P, MAOA, AKNA, LASP1, FBXO30, CCR5, CLEC7A, HCG18, CCDC7, SYT10, MORC4, SPMIP9, IFT172, ITGB3,
MYH7, ZNF318, MPHOSPH8, HLA-DMB, USP53, TTC3, SUCO, LOC646903, SATL1, HPD, ABHD15, GUSBP1, CLDN5, ZNF114, OTUD6B, CD5, TP53RK, TSBP1, PBRM1, IQCH, DIS3L2, ODF2L, CFAP298, WRN, ADAM28,
ROBO1, TGDS, FBXL3, BTG3, BRD10, DYTN, LINC00265, BBS5, BOD1, GPR39, CEP295, CNTRL, UBAP1L, ZNF35, PEX3, MTHFR, DCP1B, ATP2A1, JHY, ZFAND5, ASIC2, FER, ADPRH, LRRC37B, AMD1,
STAT5B, LOC388849, ZEB1, ARIH2, TAF1, FBXO42, LRBA, BAZ2B, PKD2L2, RCAN1, BIN2, NFXL1, PPP1R13L, YWHAQ, HOMER2, DPYSL4, CRKL, EVC, MECP2, BMS1, IKZF1, PHYH, TRNT1, LOC100506282, CCDC88A,
GRIP2, ZNF518A, DND1, RBL2, ERICH5, ZNF319, ENOSF1, TIGD7, ZNF69, LRRC70, CBX2, BORCS7, CREBRF, NDUFC1, SIPA1L2, PCNX2, NMU, B3GNT5, DCLRE1A, BIRC2, ZBTB1, STK36, SSRP1, SAT1, GUSBP11,
RIPK1, ARHGAP31, TRIM45, LOC100130093, POU5F1, MAN2B1, CHM, DSE, TSPAN19, CDRT4, UTY, PCK1, NAPRT, ZMYND11, SPATA1, SAMHD1, IRAK1BP1, PLG, CYP4Z1, ZNF311, HMGB1P1, LOC100128398, CKAP2, PGR, NUP214,
TMA16, C20orf96, SENP6, C1QC, MYLK4, PSME2, ARHGEF40, MAGEA2, GOLGA8IP, FZD6, POLD3, MUC3B, ZC3H14, ABRAXAS1, NGRN, ZNF432, MROH7, SERPINB9, CFAP92, TIGD2, RNMT, PREPL, SIRPD, TEP1, CCDC112,
SIGLEC14, BAGE3, SLED1, PALM2AKAP2, SLX4IP, IFIT5, BCLAF1, CNTNAP3, ERI2, DYRK2, RNF185, GTPBP10, RPS6KA6, UBR5, SLC3A1, TAB3, PAQR9, LOC100131564, CHKB, SS18, LACTB, ARHGAP12, ABCC4, KIAA1328, FLJ11292,
FAM161B, PIF1, POU3F1, FNDC9, UBXN7, CNOT9, CHRFAM7A, CEP63, HYMAI, CEP83-DT, BTN3A1, IQUB, DHX40, UMAD1, VPS13C, CCDC187, NRM, VWCE, LOC100130691, SPATS1, GPC3, ZNF714, NOP14-AS1, ANKRD20A3P, LOC729839,
ODAD4, CD48, CNOT12, C10orf67, STXBP4, PIGL, ZBTB11-AS1, ZNF573, DRC12, HIPK3, APAF1, TARP, ZBTB40, AP1S3, VCX3A, KAT6B, KCNMB3, SLC60A2, LRRC34, IFI30, TMF1, ARHGAP15, HOOK3, ICAM1, RPAP3,
ZNF683, SLC25A21, WBP11, NDUFAF2, CXCL11, NEBL, ZNF322, OR8J1, CRIPAK, CCDC191, LTB, NEK4, PHLDB3, ROR2, HEXA-AS1, TAF1B, DTWD1, GXYLT1, CFAP91, USP11, RASSF5, TBC1D17, RSPH4A, SHISAL2A, PTPRN2,
ASIC4, ZNF208, ERCC5, CFI, LMO7DN, ZNF512, SEZ6, RAP1B, LRRFIP2, ZNF518B, ZSCAN21, AXDND1, RUFY1, PABPC1, MFSD8, CT47B1, PCDHGA3, HMGN3, AGBL5, NLRP6, ENAH, CSMD2, GPR45, BICC1, TMEM267,
SOCS3, ZNF106, NBEAL2, TTTY3B, ZNF112, HAUS4, HMGXB3, C2orf81, XRCC5, RRAS2, YLPM1, APOBEC3F, LCA5, ASXL2, LRRC9, NKAPP1, ZNF732, CYP2D7, VDR, IGSF5, AKAP17A, PIK3CA, SPATA6L, METTL2A, NME3,
NAT10, TNFRSF14, CDK12, CTAGE6, SLC25A21-AS1, CCDC174, TSPAN11, LILRB1, MSR1, NUP93, CASC2, C19orf12, VWA3A, ENY2, ZNF763, ULK4P3, PSMB4, OSMR, MED14, PRICKLE4, C9orf43, CLK1, ABHD1, EPHX2, NSRP1,
PNN, HLCS, LOC730110, SNRNP70, AASDH, CFAP43, OR2M4, CCDC30, BMF, LIMD1, HNRNPAB, LRRC27, UBE2Q2P1, LOC401357, LRRIQ1, LRRC42, CCDC170, DHX57, C1orf53, NOBOX, DNAJB12, PGM5, FGFBP2, CCL16, AFF4,
STX17, ANKRD45, PPP1R16A, VASP, KRABD2, TMEM43, C8orf88, PCNX4, EMSY, KCNMB2, ZNF135, ITGAX, SPA17, WNT3A, PGGT1B, MCM6, TMEM200A, POLA1, WDR48, DRAM1, EDN1, YOD1, MTMR9, STK33, BTG2,
PARD3B, DUS4L, FAM222B, PLEC, BTNL8, EMP1, WDR26, NPHP3, KRT8P45, AK8, TCEAL7, PATL2, CAVIN2, PUS10, N4BP2, PDIA3, MMUT, IQSEC3, MAP3K6, C17orf107, MORF4L2, RIMKLB, ZNF19, SPATA31G1, LRP1,
UPF2, TXLNA, SPEF2, SCAF4, SPANXN5, CHEK2P2, ITGB7, POTED, APLNR, ELMOD3, BNIP1, FAM30A, RALGAPA1, LRRC26, NKIRAS1, TECTA, BORCS8, NACAD, MANEA, PHF8, TMEM117, TDRD3, MPDZ, CSF1R, LINC00310,
EVA1C, SCN3A, IFT56, TMC8, DOK4, OR2L2, CFAP210, PLCH2, ZNF598, PODN, DRC2, NXF5, CNGA3, LINC01002, RABL2B, FAM25C, LDB1, OLR1, CREM, TMEM232, HHIP-AS1, SEC24B, CSAG3, BEND7, CCDC81,
CEP83, KLHL18, IFT140, GNAO1, ACY3, CNOT4, MIA2, SLC2A5, ARMC5, LOC341378, STPG2, NAT16, IRX5, LYPD1, GPR52, CFAP70, CTAGE11P, ZZEF1, NEK11, DCDC1, CDKL3, DKFZp434L192, SELPLG, TTC16, NXF2,
TIGD5, GBP3, ST6GALNAC5, INO80C, HSPA13, ZNF84, RAB2A, PMS2P10, TRIM24, ENTREP1, MTMR9LP, SLFNL1, XPR1, PARD3, NR2F6, FAM74A1, FAM167A, RTL1, CMYA5, ICMT-DT, MRE11, ACIN1, HDAC2, CCDC62, MATCAP2,
SLC25A29, CEP162, NOL4L, STAM2, CTNND1, NME5, ZNF558, CORO6, SPG11, ZMAT1, KLF14, REM2, LRRC66, UVSSA, FCGR2A, EPSTI1, STX17-AS1, ATF7IP, DDR2, FAM120AOS, CCDC116, ELOA, TMTC3, TMEM67, NCR1,
DDX3Y, ZNF705A, ZNF532, TCF3, TBX15, HLA-DPB1, CDYL, SINHCAF, DNAJC10, MTG1, TOM1L1, DCUN1D3, NRN1, MAT2A, TCAIM, UGT2B28, TMEFF1, MTRF1, NOL8, GYG2, HIBCH, ZNF214, ZBTB2, TCEANC2, LOC729141,
NUCB2, TCEAL4, IRX2-DT, CREB3, RNF217, SETDB2, LPXN, DNAAF5, OCLN, PML, ZNF513, GOLGA2P3Y, PPP1R21, UQCC5, SFRP2, PIBF1, SYTL2, ROCK1, DDX3X, DYNAP, DNALI1, H2AC17, DPF2, TET2, MGC70870,
PABPC1L, HEATR3, TAS2R19, RUNX1, DNAI2, NAF1, EIF4G2, JUNB, TMEM74, LIPH, TTC21A, ANKRD37, TNIP2, AHSA2P, PTPRG, CD3G, GALK2, SCML2, APP, BATF, ACADVL, AGAP11, REXO4, CTAGE15, HYDIN,
ST8SIA4, RASAL2, TDRP, SIN3A, ESAM, INTS1, NCOA2, MPHOSPH6, STX11, ST13P1, ANKRD35, MRPS27, SPMIP4, LOC642852, HPSE, LOC730234, IFT20, CDK11A, CCDC93, TSLIG2, WDR31, CFAP69, ALDH5A1, LIMK2, FCHSD2,
HSF1, WDPCP, ZNFX1, ZNF141, DCUN1D1, ULK4, SAFB, C16orf46, SH3BP4, PHETA1, LKAAEAR1, H2AC20, SMURF2, SEPTIN6, NVL, QTRT2, ASIP, USF2, PERP, CRTAP, RAB13, ANKRD17, ZNF137P, APOC4, UBE2G2,
ANO9, ZNF638, FAM25A, HMGB3P24, HIF1A, FBXL13, MCM3, ARFIP1, AADAT, BAG2, DSCR4, ZMYM6, TAOK3, TNFSF13B, PRX, CRYBG1, ANG, MDM2, LOC643441, ZCCHC7, CRNDE, TTTY15, BLZF1, ADAMTSL1, FPR1,
CCDC40, MINDY4, CTAGE9, PLSCR1, CSNK1A1P1, PCDHB11, PRRC2C, ANHX, POLK, CPLANE1, DENND2A, PRKAR2A, ZNF681, DPY19L2P2, LOC90784, KNCN, ZNF790, LILRA4, SPEM2, PIP4K2B, SOCS2, GLB1L, HSD17B7, POMT2, EEA1,
EFHC1, INTS2, VTI1A, OCRL, KCNH8, NPHP1, LTBR, RHBDF2, MOB3A, OFD1, DRC3, SHQ1, GFRA1, CTR9, LPAR4, KRIT1, NCBP2, GTF2IRD1

Gene set: medial habenular nucleus, left
